nuclear import: absent (methyl methanesulfonate)
Saccharomyces cerevisiae S288C, Saccharomyces Genome Database phenotype annotations

Parent terms: is a nuclear import: absent

Genes whose perturbation gives this phenotype (1):
- AHA1 (Aha1p): null, classical genetics, nuclear import of Hsp82p in response to DNA damage induced by MMS treatment is absent; similar resul PMID:36260391; overexpression, classical genetics, compared to wt Hsp82p where there is a 3-fold increase in nuclear import in response to DNA damage,  PMID:36260391
